ZBTB45 (zinc finger and BTB domain containing 45)
Homo sapiens, ChEA3, ARCHS4 co-expression library

Content: the 300 genes whose expression follows the factor's most closely across public RNA-seq samples

Co-expressed genes (300):
RABL6, TIGD5, KAZALD1, ARHGDIA, LRFN4, WFIKKN1, ZNF865, AKT1S1, FZR1, RAVER1, MSLNL, PRR12, CIMAP1B, DNASE1L2, MCRIP2, ZNF446, GPAA1, RAB26, SCAF1, SF3A2, CSNK1D, GNB2, CHERP, RECQL4, RAB1B,
ERF, H1-10, UBALD1, CIC, ATP6V0C, JMJD8, NACC1, IRF2BP1, HAGHL, HSF1, GLI4, RNF40, MED16, BTBD2, DMPK, SLC33A2, RAB35, GRINA, ZNF646, CACTIN, E4F1, FBXL19, RAB11FIP3, RAB5C, WDR24,
DCAF15, PPP6R2, PPP1R9B, PAQR4, PPDPF, NEURL4, RAB11B, MBOAT7, NELFB, CTDNEP1, U2AF2, TRAF7, KLF16, PTOV1, SF3B4, PCNX3, MED25, CFL1, MAP3K11, RBM42, EME2, STRN4, FBRSL1, CENPB, CLPTM1,
SPSB2, PPP6R1, TELO2, SCYL1, ZNF787, BCL9L, LZTS2, GPR137, ANAPC2, TMEM259, MAZ, SDF4, PRRC2A, ATN1, FBRS, PKN1, PES1, OGFR, SART1, PTPA, PNPLA6, PRKCSH, MID1IP1, MLLT1, ZBTB45P2,
USP5, PTPN23, ZNF598, REXO1, PKMYT1, GSK3A, SBNO2, CCDC106, RNF225, IER5L, SPHK2, INTS1, SLC4A2, VPS51, ANTKMT, HMG20B, CAMTA2, CLUH, CNOT3, MAP1S, MOGS, SCAMP4, SLC2A4RG, UBE2M, STK11,
CORO1B, BAG6, NDOR1, SZRD1, TAOK2, PFKL, ZYX, MBD3, DUS1L, CPTP, MRPL38, RALY, NUCB1, SIX5, SH3GL1, SCRIB, POLRMT, ATP13A1, UBA1, REPIN1, CCDC97, CHTF8, DGCR2, NCLN, MARK2,
ZBTB7B, KLC2, CCDC71, ZNF324, SMARCB1, MLST8, UPF1, SLC38A10, NCOR2, DAPK3, MAP2K2, PRPF19, ACP4, SREBF1, MYBBP1A, OR6L2P, SHARPIN, TRIM28, HNRNPUL1, WIZ, CHPF2, PLPPR2, IMPDH1, MAP7D1, ATAD3A,
SLC16A3, CAPN1, CSNK1G2, STUB1, ATXN7L3, SLC25A10, HCFC1, MFSD12, SNRPA, SH3BP5L, HDAC10, APH1A, CANT1, TRABD, VARS1, EPN1, TMUB1, SYMPK, ADAM15, SLC25A22, CLCN7, FPGS, DVL1, RPUSD1, INO80E,
XAB2, TAF6, BSG, P2RY11, SLC75A1, ZNF580, HGS, ABCD1, PPP5C, LONP1, TKT, CDT1, CBX8, LMF2, CHMP1A, BBC3, ZNF276, ANKRD52, AP1S1, TNRC18, SGTA, PXN, ZMIZ2, RAI1, ZNF358,
DRAP1, EIF5A, RBM14, RPS6KA4, CIRBP, DDX54, TMC5, ZFPM1, TNFRSF1A, AKT1, CDC42EP1, PDLIM7, FADD, ARRDC1, GLIS2, EMD, ARMC5, MAF1, RNF126, PPP1R35, FASTK, FSCN1, PITPNM1, SLC52A2, RNF167,
POLDIP2, GNAI2, TFE3, TSSK5P, PYGO2, DVL2, NAPRT, MEN1, ACADVL, MRPS34, ABHD17A, ZDHHC8, DHX34, CIZ1, GIPC1, PIK3R2, RPL28, PRR25, PIEZO1, PRKACA, NOP53, ZC3H3, SBF1, HPS6, ZNF629,
H2AX, TMEM184B, MTA1, GRK6, NAPA, MTA2, CPSF1, SACK1H, DPP7, ELK1, CAPNS1, MGRN1, CARM1, GIT1, CSK, PSMD3, SSBP4, HNRNPUL2-BSCL2, PIP5K1C, PPP1R12C, ATXN2L, MZF1, PHRF1, USP19, PCBP1
